GO term: mitochondrial tRNA methylation
Species: Sus scrofa
Database: Gene Ontology annotations
Description: The posttranscriptional addition of methyl groups to specific residues in a mitochondrial tRNA molecule.
Identifier: GO:0070901
Parent terms: is a tRNA methylation; is a mitochondrial tRNA modification
Aspect: biological process
Evidence codes: IBA biological aspect of ancestor; IEA electronic annotation

Genes annotated directly (3):
- TRMT10C (tRNA methyltransferase 10C, mitochondrial RNase P subunit): involved in, IEA
- HSD17B10 (hydroxysteroid 17-beta dehydrogenase 10): involved in, IEA
- TRMT5 (tRNA methyltransferase 5): involved in, IBA; IEA
